Organism: Homo sapiens
Source: Harmonizome dataset GO Molecular Function Annotations 2015
Set type: molecular function

Genes (254):
ACP1, ACP2, ACP3, ACP4, ACP5, ACP6, ACP7, ALPG, ALPI, ALPL, ALPP, APTX, ATP1A1, BPGM, BPNT1, BPNT2, CAMK2G, CDC14A, CDC14B, CDC25A, CDC25B, CDC25C, CDKN3, CILP, CILP2,
CPPED1, CTDNEP1, CTDP1, CTDSP1, CTDSP2, CTDSPL, CTDSPL2, CYCS, DLG1, DLGAP5, DNAJC6, DUSP1, DUSP10, DUSP11, DUSP12, DUSP13B, DUSP14, DUSP15, DUSP16, DUSP18, DUSP19, DUSP2, DUSP21, DUSP22, DUSP23,
DUSP26, DUSP28, DUSP29, DUSP3, DUSP4, DUSP5, DUSP6, DUSP7, DUSP8, DUSP9, ENOPH1, EPHX2, EYA1, EYA2, EYA3, EYA4, FBP1, FBP2, FIG4, G6PC1, G6PC2, G6PC3, HACD2, ILKAP, IMPA1,
IMPA2, INPP1, INPP4A, INPP4B, INPP5A, INPP5B, INPP5D, INPP5E, INPP5J, INPP5K, ITPK1, LCK, LHPP, LPIN1, LPIN2, LPIN3, MAP2K1, MDP1, MINPP1, MTM1, MTMR1, MTMR10, MTMR11, MTMR12, MTMR14,
MTMR2, MTMR3, MTMR4, MTMR6, MTMR7, MTMR8, MTMR9, NANP, NT5C, NT5C1A, NT5C2, NT5C3A, NT5C3B, NT5DC1, NT5DC2, NT5DC3, NT5DC4, NT5E, NT5M, NTPCR, NUDT16, OCRL, PDP1, PDP2, PDXP,
PFKFB1, PFKFB2, PFKFB3, PFKFB4, PGAM1, PGAM2, PGAM4, PGAM5, PGP, PHLPP1, PHLPP2, PHOSPHO1, PHOSPHO2, PHPT1, PIKFYVE, PLPP1, PLPP2, PLPP3, PLPP4, PLPP5, PLPPR2, PLPPR3, PLPPR4, PNKP, PON1,
PON3, PPA2, PPEF1, PPEF2, PPIP5K1, PPIP5K2, PPM1A, PPM1B, PPM1D, PPM1E, PPM1F, PPM1G, PPM1H, PPM1J, PPM1K, PPM1L, PPM1M, PPM1N, PPP1CA, PPP1CB, PPP1CC, PPP1R3B, PPP1R3C, PPP1R3D, PPP2CA,
PPP2CB, PPP2R1A, PPP2R2A, PPP2R5D, PPP3CA, PPP3CB, PPP3CC, PPP3R1, PPP4C, PPP4R1, PPP5C, PPP6C, PPTC7, PSPH, PTEN, PTP4A1, PTP4A2, PTP4A3, PTPDC1, PTPMT1, PTPN1, PTPN11, PTPN12, PTPN13, PTPN14,
PTPN18, PTPN2, PTPN20, PTPN21, PTPN22, PTPN23, PTPN3, PTPN4, PTPN5, PTPN6, PTPN7, PTPN9, PTPRA, PTPRB, PTPRC, PTPRD, PTPRE, PTPRF, PTPRG, PTPRJ, PTPRK, PTPRM, PTPRN, PTPRN2, PTPRO,
PTPRR, PTPRS, PTPRT, PTPRU, PTPRZ1, PXYLP1, RNGTT, RPAP2, SACM1L, SBF1, SBF2, SGPP1, SGPP2, SSH1, SSH2, SSH3, SSU72, STYX, STYXL1, STYXL2, SYNJ1, SYNJ2, TIGAR, TIMM50, TNS2,
TPTE, TPTE2, UBASH3B, UBLCP1

Gene set: phosphatase activity
Catalysis of the hydrolysis of phosphoric monoesters, releasing inorganic phosphate. (Gene Ontology, GO_0016791)
Link: http://amigo.geneontology.org/amigo/term/GO:0016791
